Organism: Rattus norvegicus
Source: Gene Ontology annotations
Aspect: biological process
Evidence codes: IEA electronic annotation; ISO sequence orthology

Genes annotated directly (2):
- Extl3 (exostosin-like glycosyltransferase 3): involved in, ISO
- Reg3g (regenerating family member 3 gamma): involved in, IEA; ISO

GO term: positive regulation of detection of glucose
Any process that activates or increases the frequency, rate or extent of detection of glucose.
Identifier: GO:2000972
Synonyms: positive regulation of glucose detection
Parent terms: is a positive regulation of response to stimulus; is a regulation of detection of glucose
Regulates: positively regulates detection of glucose
